absent cochlear outer hair cells
Mus musculus, Mouse Genome Informatics, Mammalian Phenotype annotations of single-gene genotypes

absence of the columnar outer hair sensory cells of the organ of Corti

Identifier: MP:0004403
Synonyms: absent cochlea auditory OHCs; absent cochlear OHCs
Parent terms: is a decreased cochlear outer hair cell number

Genes whose perturbation gives this phenotype (10):
- Pou4f3 (POU domain, class 4, transcription factor 3): Pou4f3<tm1.1(HBEGF)Rubel>/Pou4f3<+> PMID:25995473
- mix: mix/mix<+> PMID:11718241
- Acan (aggrecan): Acan<cmd>/Acan<cmd> PMID:1952601
- Slc12a7 (solute carrier family 12, member 7): Slc12a7<tm1Tjj>/Slc12a7<tm1Tjj> PMID:11976689
- Tmprss3 (transmembrane protease, serine 3): Tmprss3<m1Ingm>/Tmprss3<m1Ingm> PMID:21454591
- Cys1 (cystin 1): Cys1<cpk>/Cys1<+> PMID:1952600
- Fgfr1 (fibroblast growth factor receptor 1): Fgfr1<tm6Jrt>/Fgfr1<tm6Jrt> PMID:12194867
- Kcne1 (potassium voltage-gated channel, Isk-related subfamily, member 1): Kcne1<pkr>/Kcne1<pkr> PMID:11003695
- Col11a1 (collagen, type XI, alpha 1): Col11a1<cho>/Col11a1<cho> PMID:1952599
- Clrn1 (clarin 1): Clrn1<tm1.1Kuna>/Clrn1<tm1.1Kuna> PMID:19414487
